Organism: Mus musculus
Source: MSigDB 2026.2.Mm, Mammalian Phenotype Ontology

Members (18):
- Alpl (alkaline phosphatase, liver/bone/kidney)
- Nell1 (NEL-like 1)
- Tnfsf11 (tumor necrosis factor (ligand) superfamily, member 11)
- Col1a1 (collagen, type I, alpha 1)
- Tnfrsf11b (tumor necrosis factor receptor superfamily, member 11b (osteoprotegerin))
- Shh (sonic hedgehog signaling molecule)
- Suco (SUN domain containing ossification factor)
- Fgfr3 (fibroblast growth factor receptor 3)
- Ctsk (cathepsin K)
- Ifitm5 (interferon induced transmembrane protein 5)
- Mn1 (Mn1 proto-oncogene, transcriptional regulator)
- Foxn3 (forkhead box N3)
- Tent5a (terminal nucleotidyltransferase 5A)
- Gja1 (gap junction protein, alpha 1)
- Fgfrl1 (fibroblast growth factor receptor-like 1)
- Twsg1 (twisted gastrulation BMP signaling modulator 1)
- Lrp5 (low density lipoprotein receptor-related protein 5)
- Lrp6 (low density lipoprotein receptor-related protein 6)

Set: MP_THIN_NEUROCRANIUM
decreased thickness of the bones of the skull enclosing the brain
Exact source: MP:0030279
